NEUROG2 human tf ARCHS4 coexpression
Homo sapiens, Enrichr library ARCHS4 TFs Coexp

Set type: genes whose expression correlates most with the named gene across public RNA-seq samples
Resource: http://amp.pharm.mssm.edu/archs4

Genes (299):
AC006461.2, AC007881.4, AC008565.1, ADAMTS7, ADNP, AFAP1, AFDN, AKT3, AL138479.3, AL513122.1, ANKRD20A11P, ANKRD26, ANKS1A, APOOP5, ARHGAP21, ARHGAP28, ARIH2OS, ARK2C, ARL17A, ARSJ, ATAD5, ATOH8, ATP5MGP4, AUTS2, BASP1,
BCL2L2-PABPN1, BHLHE22, C6orf141, CABLES2, CAMSAP1, CARM1LP, CBLB, CCDC88A, CCN4, CCNG2, CDCA8, CDON, CELF5, CEP290, CFAP73, CHRNA2, CIBAR1P2, CKAP4, CLMP, COL10A1, COL13A1, COPS6, CPHL1P, CSNK1E, CSRP2,
CTC-412M14.5, CTCF, DBN1, DCTN6, DDX51, DHX36, DMRTA2, DPYSL2, DPYSL3, DPYSL4, DRP2, DUSP8, EFNB2, EIF3LP2, ELAVL3, ELAVL4, EMILIN1, EMX1, EOMES, EPHB2, EVI5, EYA4, FAM90A11, FAT4, FGFR3,
FIG4, FIMP1, FJX1, FKTN, FOXF1, FOXG1, FOXN3, FRRS1, FZD8, GAL3ST1, GAPDHP55, GDNF, GLCE, GLI3, GLIS1, GLT8D2, GLYATL1P2, GOLGA2P9, GOLGA4, GTF2IP1, H2BC21, HAUS3, HECW1, HECW2, HNF1A,
HSPA12A, IGFBPL1, IGHMBP2, IGSF21, INSM1, INSYN2B, INTS6L, KCNJ14, KCNMB1, KDM5A, KHDRBS1, KIAA0408, KIF13A, KIF18B, KLHDC1, KLHDC8A, LHX2, LPAR1, LRCH2, LRRC17, MAN2A1, MAP1B, MAP4K4, MAP6, MARCHF9,
MARCKSL1, MARK2P9, MCC, MFAP4, MIB1, MICAL1, MID1, MMACHC, MN1, MORC2, MPPED1, MRPL22, MRPS21P8, MSANTD3-TMEFF1, MTCL3, MTMR9LP, MTRNR2L4, MTRNR2L6, MTRNR2L8, MYCL, MYO1B, NAV1, NBEAL1, NEDD4L, NEO1,
NFATC4, NFIA, NHLH1, NHLH2, NKAPD1, NKX6-1, NNAT, NPIPA3, NPM1P48, NUSAP1, OR9Q1, OSBPL3, OTX1, OVOS2P, P3H1, PABPC1P11, PAK5, PAMR1, PAN2, PATZ1, PAXBP1, PBOV1, PCDH18, PCDHB13, PCDHGA9,
PCOLCE, PDCD6IPP1, PDE5A, PDLIM4, PGA5, PGBD1, PLLP, POU3F2, POU3F3, PRDM8, PRIMA1, PRKG1, PRMT8, PROCR, PTBP2, PTK7, PTPRS, PUM1, PXDN, RAD1P1, RASL11B, RBFOX2, RCOR2, REC8, RELL1,
RNF112, ROR2, RP11-1264N5.1, RP11-266K4.1, RP11-357G3.2, RP11-420K14.1, RP11-438P9.1, RP11-492I2.1, RP11-52B19.1, RP11-551L14.8, RP11-599J14.2, RP11-726G1.1, RP4-765C7.2, RP5-994D16.12, RPL12P2, RPP38, RPS15A, RPS15AP38, RPS23P10, RPS26P21, RPUSD4, RTL8C, SBK1, SCN7A, SEMA3A,
SEPTIN11, SETBP1, SF3B1, SGCD, SH3PXD2A, SHH, SLC16A2, SLC25A44, SLC35B3, SLC35E1, SLC67A1-AS, SLC6A15, SLCO5A1, SLFNL1, SMC6, SNCAIP, SOX11, SOX4, SOX6, SPACA7, SPSB4, SRGAP3, SSBP3, ST18, STX18,
STXBP6, SYNGAP1, TAC3, TARS3, TBC1D2B, TBX5, TCF21, TEAD2, TEFM, THAP10, THBS3, TIMMDC1, TMEM120B, TMEM158, TMEM163, TMTC1, TNFRSF19, TP53, TSHZ3, TSLP, TSPAN5, TSPAN9, TSTD2, TTC3, TTC33,
TTC9B, TUBA1A, TWSG1, UBE2R2, UCHL1, UQCRHL, UTP20, VCF1, XRCC1, XRCC2, ZCCHC24, ZDHHC14, ZEB1, ZFTA, ZNF106, ZNF266, ZNF462, ZNF532, ZNF558, ZNF608, ZNF625, ZNF66, ZNF775, ZNF79
